# D-glucose transmembrane transporter activity

Organism: Mus musculus
Source: Gene Ontology annotations
Aspect: molecular function
Evidence codes: IBA biological aspect of ancestor; IDA direct assay; IEA electronic annotation; IMP mutant phenotype; ISO sequence orthology; ISS sequence or structural similarity; TAS traceable author statement

Enables the transfer of the D-enantiomer of the hexose monosaccharide glucose from one side of a membrane to the other.

Genes annotated directly (12):
- Slc2a1 (solute carrier family 2 (facilitated glucose transporter), member 1): enables, IDA PMID:18668520; IDA PMID:33508319; IEA; ISS; 2 more
- Slc2a3 (solute carrier family 2 (facilitated glucose transporter), member 3): enables, IDA PMID:18668520; IEA; IBA; ISO
- Slc2a10 (solute carrier family 2 (facilitated glucose transporter), member 10): enables, IBA; IEA; ISO; ISO PMID:11592815
- Slc2a2 (solute carrier family 2 (facilitated glucose transporter), member 2): enables, IDA (part of positive regulation of insulin secretion involved in cellular response to glucose stimulus; transports or maintains localization of alpha-D-glucose; has target start location extracellular region; has target end location cytosol) PMID:10823833; TAS PMID:15601832; IDA PMID:18668520; IEA; 2 more
- Slc2a7 (solute carrier family 2 (facilitated glucose transporter), member 7): enables, IBA; ISO
- Slc5a2 (solute carrier family 5 (sodium/glucose cotransporter), member 2): enables, IEA; ISO
- Slc2a5 (solute carrier family 2 (facilitated glucose transporter), member 5): enables, IBA
- Slc2a12 (solute carrier family 2 (facilitated glucose transporter), member 12): enables, IBA
- Slc2a9 (solute carrier family 2 (facilitated glucose transporter), member 9): enables, IDA PMID:14657010; IBA; IEA; ISO
- Slc2a4 (solute carrier family 2 (facilitated glucose transporter), member 4): enables, IDA PMID:12097321; TAS PMID:12297296; IEA; IBA; 1 more
- Slc2a8 (solute carrier family 2, (facilitated glucose transporter), member 8): enables, IDA PMID:10821868; IDA PMID:23396969; IBA
- Slc5a1 (solute carrier family 5 (sodium/glucose cotransporter), member 1): enables, IMP PMID:10997927; ISO

Shown not to apply (2):
- Slc2a7 : enables, ISS
- Slc2a6 (solute carrier family 2 (facilitated glucose transporter), member 6): enables, ISS

Further genes annotated to more specific terms (7):
Slc45a2, Slc5a4a, Slc5a4b, Slc60a2c, Slc5a3, Slc45a1, Slc5a11

Identifier: GO:0055056
Parent terms: is a hexose transmembrane transporter activity
Child terms with annotated genes: D-glucose:proton symporter activity (3); D-glucose:sodium symporter activity (7); D-glucose uniporter activity (1)
